Organism: Homo sapiens
Source: Enrichr library Virus-Host PPI P-HIPSTer 2020
Set type: human proteins that interact, or are predicted to interact, with a virus or viral protein
Resource: http://phipster.org/

Genes (36):
SQSTM1, GRB2, APP, UBC, TERF1, EP300, ELAVL1, ARHGEF4, KIR3DS1, CD8A, SRC, GAPDH, NPM1, UBD, LILRB2, YWHAE, BAG3, MSN, YWHAQ, EZR, STAT3, YWHAZ, STAT1, AP2A1, ITGA4,
RAD23B, ATM, LILRB1, YWHAH, YWHAB, BRCA1, YWHAG, FN1, TERF2, VCAM1, SFN

Gene set: Norovirus Hu/GII.4/5M/USA/2004 VP1
